Relations of Homo sapiens GPC2 in MSigDB transcription factor motif sets, through Pathway Commons

GPC2 has its expression controlled by E2F1; NRF1; PAX4; SOX9; SP1; VSX1.